Organism: Mus musculus
Source: Gene Ontology annotations
Aspect: molecular function
Evidence codes: IEA electronic annotation; ISO sequence orthology; ISS sequence or structural similarity

Genes annotated directly (1):
- Slc43a2 (solute carrier family 43, member 2): enables, ISS; IEA; ISO

GO term: L-methionine transmembrane transporter activity
Enables the transfer of L-methionine from one side of a membrane to the other. L-methionine is 2-amino-4-(methylthio)butanoic acid.
Identifier: GO:0015191
Parent terms: is a L-amino acid transmembrane transporter activity; is a methionine transmembrane transporter activity
